# GOMF_COBALAMIN_BINDING

Organism: Homo sapiens
Source: MSigDB 2026.2.Hs, GO molecular function

cobalamin binding

Members (7):
CBLIF CD320 MMAB MMUT MTR TCN1 TCN2

Exact source: GO:0031419
